# COV413A

Organism: Homo sapiens
Source: Harmonizome dataset Klijn et al., Nat. Biotechnol., 2015 Cell Line Gene Expression Profiles
Set type: cell line
Association: gene-cell line associations by differential expression of gene across cell lines
Measurement: gene expression by RNA-seq

cell line derived from ovary (Klijn et al., Nat. Biotechnol., 2015)

High expression (736):
ZNF774, SLC25A38, REC8, HAPLN3, SLC30A1, GDPGP1, NPR1, IQGAP1, CLDN1, MFGE8, RABGGTA, PGPEP1, ABLIM1, C3, IKBKE, SMAD6, CMTM6, KCTD1, NOXA1, AFAP1L2, WDR73, PTGS1, TSPAN12, LAPTM4B, SPIN1,
LRIG1, ERFE, TMOD1, SUSD6, FBLIM1, OTUD1, CELSR1, IGFALS, HOMER2, SLCO3A1, HEXIM2, TMEM120B, DHCR24, CD47, FAM20A, RHOF, RASAL1, ITGB8, RAPGEF3, MFHAS1, TBC1D17, BICDL3P, IDH2, SCARA3, TSTD2,
SPON1, SLC48A1, PAX8, HDAC7, GIPC1, TMEM205, SRGAP3, RGL3, DDAH2, PPP1R13B, PRKCI, TM2D3, NUAK2, RFXANK, ESCO2, DLG1, TNFAIP2, GPX3, IRF9, B3GNT7, CELSR2, PML, GDPD5, IFI27, SNRPGP15,
TSPYL1, ZNF503, NEDD9, FGF18, SCAND2P, THSD4, PALM, MRPL46, FURIN, HIP1, PHOX2A, EFNB1, RFK, TJP3, ATP6V1B1, MEIS1, SWI5, TRAPPC5, ASB7, EGLN3, MROH1, DCTN6, IKBKE-AS1, CTSB, PLXNB1,
TUBA8, LRRK1, FSCN2, SPOCK2, PTGR2, UACA, GPX1, MYRF, ZNF592, MECOM, ADAMTS13, CFB, GRAMD2B, UNC45A, PRC1, AP4B1, CHST15, HS6ST1, CDC42EP4, VPS18, MALSU1, CYP2D6, DGCR2, JUP, ANKRD6,
UTP25, HYAL2, TMEM132A, TBL1XR1, HDAC9, ZNF670-ZNF695, HOOK2, CENPW, POR, PEX11G, ASPNAT, DYRK2, STON2, INTS3, APEH, PTPRS, SHISA5, PEX26, RNF208, WDR53, LOC441124, C20orf204, SLC44A2, ABHD11, SEMA3F,
NHLRC3, AP4B1-AS1, TRIM8, JDP2, ABCF3, RCCD1, SLC7A2, DCDC2B, SUMF1, PRC1-AS1, MED18, VPS33B, NOTCH3, EMC4, UBXN8, RBM38, LOC100291105, DVL3, MMP15, NAT9, CSF1, ABHD16A, COL9A2, THEMIS2, KNOP1,
UXS1, BTBD1, CUEDC2, ZHX2, ST3GAL1, CPT1B, EPS8L1, TARBP2, DLG1-AS1, EXOC8, ACTMAP, BID, SLC4A11, TICAM1, CLUHP3, PRMT2IP, SSBP3, IL4I1, IRAK2, ZMYND15, TRIM17, VPS52, NISCH, ZNF414, RASGRP1,
PDE4C, SKIL, CMYA5, C10orf95, PRPF6, IFIT1, AP1M2, ARHGEF17, IQCK, MUC4, NFKBID, MUC20, LAMB2, SLC2A6, MUC1, ASRGL1, ZNF165, ZNF512B, POLM, UNC5B, PLXNB2, MSLN, AFDN, RGS10, LSM4,
ZFYVE21, IER5L, EXD3, ARPIN, ARID4B, NR2C2AP, C6orf132, SGPL1, MST1, TNS3, TOMM20, C10orf95-AS1, DYDC2, RAI14, TNFSF10, ATP5IF1, IGFBP2, DYRK1B, TLE1, TRIM11, ZNF467, WHAMM, GPRC5B, TEX264, CHKB-CPT1B,
MVB12A, IRF2BPL, REEP4, TFB2M, KLHDC8B, PLEKHG4B, MFN1, RAB11FIP4, HINT3, WWC1, SGPP2, BCAM, LIMS2, SORT1, MRS2, LYPD1, LAMA5, ASPHD1, TSC22D1, KAZN, SOX13, DHRS1, CTXN1, ZSCAN12P1, SBNO2,
ZC3H12A, CARD9, RNF19A, PTAFR, BORCS8, OBSCN, NCBP2, PRCC, EGLN1, HPS6, NPEPL1, PARP10, BDH1, RNF31, FAT2, GPR39, PRKAG2, LZTS3, LYPLA2, CXCL16, SELENOO, BST2, ATF6B, MAP3K8, USP18,
TGM1, UBA1, CEP55, FAM174B, BAIAP2, RBM15B, NEU1, YTHDF2, RNPC3, SLC25A29, PKM, PHACTR4, GPX4, JMY, SLC45A4, RCN2, AQP6, BHLHE41, CRIP1, ZBTB46, COQ7, M1AP, NOL4L, ABCC1, ING4,
IFI6, PIERCE1, RHPN2, LAMA3, DNM2, RTL6, FTH1, C2, INPPL1, SPINT1, SLC25A23, ALKBH6, AMDHD2, DAG1, AGFG2, AHCYL1, DUSP10, MIR570HG, WNK2, GMPR, ZNF669, TOB2, TM7SF2, DEPTOR, KCTD12,
FGD5, RSRP1, SEMA3B, MRPL55, NCOA7, EEF1A2, STX16-NPEPL1, TMEM139, LSG1, KIAA1217, BAK1, SLC12A7, ZNF672, PCBP4, NRARP, GORASP1, PRRT3, TSNARE1, CEBPB, KCNC4, BLM, UCP2, MINDY4, SCAMP2, TGM2,
FARP1, LRP8, S100A1, TARBP1, ABCA1, TBC1D2, LOC100287837, HEXIM1, OAS3, NDUFB5, PPARGC1B, PUM1, PRR5-ARHGAP8, LMTK1, ZNF670, NRCAM, AMY2B, NR2F6, SMARCD3, EFNB2, LDLRAD2, ANAPC15, MAP2K2, FZD5, NELFCD,
INF2, NKIRAS2, A4GALT, GEMIN2, CDIPTOSP, LOC100506257, NT5DC2, ZNF695, CSRNP1, ARPP19, CYB5R2, HSPG2, CYP1B1, NTN1, DHX58, TFRC, SAMD10, NDUFA7, CASKIN2, ADGRL1, EPPK1, CD27-AS1, CD9, PLPP2, DYNLL2,
TAPBPL, CXXC5, VEZF1, HOXB3, ZBTB47, GAB2, ZDHHC12, MAP3K12, RFX1, INMT-MINDY4, FLJ37035, SPRY1, KLHL25, EHMT2, KALRN, C1orf35, TTYH1, PARP14, ITPKB, TM4SF1, PRSS8, LZTS2, HCG25, CD22, ADSS1,
HELZ2, GAREM1, HNRNPU, ISG20, CHAD, POLL, HSPA1B, ZFYVE27, ZNF783, TBC1D10B, SCCPDH, PFKFB2, CHCHD10, YY1, NPAS2, NFKBIL1, CD2BP2, ABCD4, PDZD2, ELP3, BCL2L1, ZBTB7A, ETV4, CC2D1A, COL4A2,
CD27, ZYX, PPIP5K1, MEF2A, TSC22D1-AS1, KCNH2, CCDC24, ADSS2, MPND, SLC25A41, PET117, SUSD2, QTRT1, DDX24, DNAJB13, FZD3, LDLRAD1, WNT2B, USP4, RAB11FIP2, GRINA, POU5F1, MRPL33, EPHB3, DCAF11,
LBH, KCNMB3, JUNB, AP2M1, BAHD1, SPRTN, PLPP3, UBE2H, DSP, PLEKHG2, ZNF692, ARHGAP23, FHDC1, POLD4, TOP3B, LOC100129104, ATP6V0C, CHKB, CATSPERE, ADCY5, TRUB1, COLQ, IRS2, BAG6, MYO10,
THEM6, PDE6B, NDUFC2, MTMR12, SNAP47, CORO2A, TICRR, LSM8, CCDC71, LOC100507373, ADPRHL1, IQCC, PPP1CB, SPG21, NAB1, SYNE4, SMC1B, DNAH3, UBA7, GRB7, CP, TRPT1, PPDPF, ZNF282, NTPCR,
CFAP73, USP19, PAK6, RYR1, RAB5B, SELENOP, NACC1, GNB1L, INAVA, UBFD1, TMEM234, CLN3, HIGD1A, TPRN, NFKBIA, B3GAT3, GOLGA8B, PBX2, SLC24A1, ZNF462, CRIP2, TUSC2, SAMHD1, CUEDC1, NFKB2,
ITGA9, GOLGA8A, RNF144B, AIFM1, CRTC1, TBC1D8, MRPS11, TSPAN10, TNNC1, MCAT, ARF1, PLEKHB1, BSCL2, TSNAX, ERMP1, ACSF2, RUBCN, FGFR3, CCDC9B, TPCN1, FEM1C, ANKLE2, CIB1, ZNF100, PTK6,
CDK18, TRIM35, LOC100508782, SPACA6, OLFM2, SLC16A5, ECT2, IL1RAP, GTF2IRD1, CCDC152, RSRC2, CD276, ATP6AP1L, LINC01176, NR3C2, HSPA1A, NDUFC2-KCTD14, MESP1, MAN2C1, ARPIN-AP3S2, SCNN1D, SNN, PLEKHM1, EIF4A2, TTC23,
GPAA1, SLC44A4, PNN, PTGES2, FLJ22184, TRIM2, RHPN1, LINC00963, L1CAM, COX7C, DDX60, CBS, TLNRD1, PGS1, PHF11, NRDE2, B4GALT5, CPPED1, EFNA2, PLLP, IFIT3, TMEM140, TCF20, SEC11A, NDUFB7,
TTC9, AREL1, FADS2, ZC3H3, ARL4D, RNF213, SHARPIN, SLC2A11, NUDT14, FAM131B, LOC100130093, TMEM219, LOC100128077, FRMD5, OPLAH, CILP2, ZMAT2, DENND6B, GTF2I, RAMAC, PHC3, ECE2, NACAD, SH2B1, ZNF217,
PIP5K1C, IFITM1, SH3BP5L, KIF28P, SAYSD1, PGAM2, SDR39U1, SIPA1L1, CAPN1, CEMP1, SENP5, SLC8B1, SMAD1, DNAH1, ZNF747, PLIN4, SACK1H, TSPAN14, RAP1GAP, GFOD1, RBM17, PHKG2, MIR4709, MYH14, TMEM198B,
CHMP4A, TRIM38, LINC00999, ANXA11, NPC2, AGGF1, NPTXR, LDB1, KAT14, GID8, FOXO1, PRDX5, QPRT, NCOA4, SLC11A2, SOX4, MIR4750, BSN, LRTOMT, RC3H2, DNAH17, CTTNBP2NL, RMDN3, SEPTIN8, BCR,
EDC3, CYP2D7, CIMAP2, DNAJC14, ATP2B4, WBP2, JMJD4, HOMER3, ESS2, RAB17, OSBPL11

Low expression (832):
ALDH9A1, HADHA, CWC22, TANGO6, RAB33B, LNPK, UAP1, INAFM1, HNRNPH3, SPEN, GPN1, FOXD2-AS1, INTS12, RAB28, AP3M1, SLC7A6OS, TIPRL, UBXN2A, ZBED8, UBB, EMILIN1, SLC7A6, PRPSAP2, PCNX4, LRRC37BP1,
DUSP12, GOT2, MORC3, KLHL20, WDR75, PUM2, FAM20B, CD79A, SUMO1P3, LINC01128, DONSON, RABGAP1L, PKD1L3, ZCCHC4, TMED6, LHB, CEP350, NHEJ1, HAPSTR1, NBAS, ANKRD34A, TMEM18, NBPF15, DNAJC27, TIGD1,
ABL2, MPC2, SP3, CNOT9, MCEE, PMM2, CTRL, TAS2R19, KHK, ZSCAN32, GORAB, COPB1, ACP1, DRC1, MAPK8, TOR1AIP2, FBXO30, PIGC, CACYBP, METTL22, DHRS7, DCPS, TMEM186, SLC25A16, WDCP,
SNORD118, MCM3AP-AS1, FYRD1, DDX1, INKA2, EIF2B4, AZI2, PWP2, JAK2, HIKESHI, PRH1-PRR4, MISFA, LOC100129361, PTOV1-AS1, MGARP, EEF2KMT, DNAJC10, NOL10, NDUFS1, USP47, ZNG1F, METTL21A, LOC100294145, CLMP, CRLF3,
GALK2, ASNSD1, OLA1, NT5C1B-RDH14, DIAPH2, TMEM107, ITGB1BP1, SBF2-AS1, SPEN-AS1, AGBL5, NUCB2, SEPSECS-DT, RPL23AP53, SMC6, GPHRA, DNPEP, ADO, PTPN1, RUFY3, ACAT1, RRP8, NLRP9, PIGL, JOSD1, ABCC11,
CENPO, PRPS1, POGK, LOC100506023, EEF1AKMT3, ZNF624, POLR2C, PSMA1, TOR1AIP1, SLAIN2, C6orf120, C12orf60, ZNF200, CAMK2D, ALKBH8, RNY5, ALG9, SNX29, FECH, TRIM3, HDIP1, PICALM, PSMG1, CMC2, BBS7,
ZNF17, FBXO31, SCYL3, BBS12, SIRT1, CIMIP2B, USP7, NSRP1, GFI1, G3BP2, JMJD1C, TAS2R68P, C5, GOSR1, MIR3658, VPS4A, TRAPPC4, GTF2H1, RDH14, MSANTD2, DERA, MRAP, IFT20, STK16, FGFBP3,
SETD7, CIRSR, LOC100507577, FOXD2, ARCN1, GLG1, PPIL3, NRBF2, KATNA1, E2F6, SLC29A1, SUCO, CYP20A1, KANSL1L, DDR2, HADHB, ANXA2R, RPL23P8, SYCE1L, TMEM60, CRNDE, DLG2, ORMDL1, DUSP19, NCOA1,
MIR3656, SKIDA1, SLC5A6, PREB, LOC100506083, KPTN, EED, PPP2R1B, LOC100507554, INTS11, PLEKHA3, LINC00921, ZBTB49, CCDC90B, NAPA-AS1, AOX2P, SLC25A53, PRMT3, DDX19A, STT3B, FKBP7, SNORD96A, JRKL, TTLL4, TMEM126A,
LANCL1, CGRRF1, PPM1G, TYW5, SLC30A3, TMEM131, PRKRA, EOGT, LNP1, SEC24B, FTO, NGLY1, TMEM91, LOC100506634, SNORD14B, PDP2, SF3B6, PGAP1, UCK2, BZW1, EML2-AS1, MRPS14, TIRAP, DARS2, ACOX3,
GART, PGRMC2, ATF2, CISD2, SMARCAL1, ZNF805, VPS26A, ADK, UBE2MP1, DNAJB14, UBA3, H4C16, TPM3P9, BTBD18, DTD2, LDHA, DGKD, EPCIP-AS1, RMND1, FLJ37201, ENOPH1, TEFM, IPMK, CGREF1, PIGH,
GGNBP2, REPS1, CHAF1B, LOC100506596, SPRYD7, ACP4, SIRT3, AFG2A, SGO2, CHST7, MFN2, TMEM218, MPHOSPH6, FTO-IT1, STAG3L4, ABRAXAS1, SEC24D, PDK1, ABHD1, MPZL1, PFKFB1, POLR3GL, RNF25, LARP1B, WEE1,
TMEM237, ATF6, AP2B1, PPM1N, FSIP1, NAA15, HMGN4, SF3B1, SIAH1, LOC390937, CENPL, MIR423, NUF2, RNF115, CROCC, GTF3C3, TBX10, IFT88, APTX, TOPORS, UBA6, IST1, ANKAR, RPEL1, NFE2L2,
STXBP5-AS1, DPH3, C19orf73, ZNF202, PHF10, OGFOD1, SLC25A51, PIWIL4, BRWD1, ATAD2B, PRRC2C, FARSB, ZNF23, ZBTB2, NPIPA2, ARL6, VAMP4, NDUFC1, GSEC, ACD, ERCC1, SNRNP48, UBE2D3, ZNF286B, TCP11L1,
MKLN1-AS, UBIAD1, RAB10, LOC284600, C17orf100, UBA6-DT, ELF2, CDKL1, COPS4, ATIC, POLR3G, AP5M1, LOC649330, UBE2K, TZMP1, CD72, RPUSD4, DNAJC16, EXOC5, BCS1L, TARS3, DNASE1, LCORL, SERGEF, MTRF1L,
ERAL1, RCHY1, OPA3, AMACR, RO60, DCAF16, FARP2, ADCY10, USP10, ZNF225, DDX6, ZNF227, RPE, TMEM38B, CLDND2, CALM3, DCUN1D5, PIKFYVE, TMEM214, CENPBD2P, SAAL1, METTL16, MAPK1IP1L, SLC9B1, STAMBPL1,
GABPA, VMO1, ORC2, KTN1-AS1, LATS1, HNRNPA1P10, DPH3P1, SMG6, LINC00482, DDHD1, CMAS, RNASEH1, HSPA12B, KARS1, CUL3, VPS35, XTBD1, DYNC2LI1, ILK, NKAPD1, ZIC2, FAM186B, PPP3CA-DT, ZNG1A, GEMIN7,
CAPZA2, PSMD7, FHOD1, SAMD11, CCT6A3P, UBE2D1, DRG1, EEF1B2, RHOT1, E2F4, HNRNPCL1, FASTKD2, FBXL5, CNOT6L, NAP1L4, LINC00294, ZNF460, MIR4720, EXOSC10, C2orf69, ADCY3, TMEM11, PEX3, STRAP, TMEM50B,
GFOD2, KCTD5, NT5C1B, EXOC2, BARD1, MRM3, HYOU1, PAXBP1, TRAM2-AS1, THADA, ADPRM, COA1, ANKS1B, MED31, LOC400099, NFATC3, WBP11, PAXBP1-AS1, WDR12, ATP8B5P, EIF5AL1, EEIG2, HAS3, PITPNA-AS1, XRCC5,
ZNF174, USP16, INO80D, SGPP1, UTP4, FAM161A, LIN7B, SLC8A2, COMMD8, LOC100506014, PITPNB, TRMT10B, URB1-DT, COQ10A, GMPPA, PPP3CA, SLC19A2, TOMM20L, PHLDB3, NDUFA10, SIX1, KIAA2013, EIF3F, MCCD1, PRDM10-DT,
TMEM86B, NF1, ROCK2, TADA1, CARD8-AS1, NUP98, CELA2B, TIMM10B, SMG1P7, SLC9B2, OST4, DLX1, STX17-AS1, GOLT1B, HSPA6, CRYZL1, DDX10, SCARNA9, LINC00526, SRR, MTCP1, CBX3P2, ZBED11, UBE2I, FIP1L1,
TMEM240, GRK5, FOXO3B, LIAS, HMGN1, ATP6V1C2, NQO2, GPR155, NOP14-AS1, SOCS4, PDCD6IP, ZNF407-AS1, ZC3H15, KDSR, TAS2R14, LOC341056, ANKRD36, BLTP3B, SAE1, CCT8, PDIA6, FRYL, RNASE4, SLBP, TRIB3,
CNEP1R1, MCM3AP, LOC100294033, CSNK2A2, CDCA7, ZNF526, CENPN, CTR9, CPSF3, UHMK1, LOC100506321, NRBP1, MTX2, SNORA3A, GRPEL1, PDS5A, ARL4A, SEPTIN2, ZNF575, BBC3, PANX1, SNORA50A, ANG, CUL5, ZFAND2B,
DOP1B, SLC5A3, THOC5, YTHDF3, RUVBL2, SMIM11, RUFY2, MIR22, FBXO10, NUP54, PPAT, TIMM9, RNASEH1-DT, EIF4E, DMAC2L, XPO4, PLEKHA8P1, ROBO3, IRAG1, MGST3, ZNF283, ZNF487, ATRAID, SOCS2, RAD51B,
RAET1K, STXBP5, WRAP73, VAC14-AS1, SHBG, UQCC4, TMEM126B, ZSCAN22, HNRNPA3P1, NBPF1, ACBD5, NOC2L, CKMT2-AS1, BCL2, LINC01134, EXOSC6, ZBED5-AS1, TIMM23B, RRP1B, SYNJ1, AMFR, RAB30, NAA60, PAICS, GINS2,
CBFB, PMS1, LINC00938, MAX, METTL14, UBE4B, CAMK2G, ZSWIM9, CFAP20, NACA2, TAB1, USP37, PAQR3, TIGD7, NIP7, FAHD1, ACO1, ALS2, LOC100132215, LOC100129033, PAFAH1B1, ACTR5, ENTPD1-AS1, C18orf54, SEC24C,
CBL, DNAJC12, TMEM220, PRX, NBPF11, FBXO5, PLCD4, NCR3LG1, DNAJA3, NECAP2, LOC148413, PSMD13, DSTNP2, PHLPP2, SMU1, ZCCHC7, DTYMK, LOC100507557, ANKRD36B, SNORD83A, CCDC162P, CCDC9, IFT46, GALT, GPALPP1,
ZNF226, MAP1LC3B, TRAPPC12, MTMR2, CHML, COP1, GPR75-ASB3, HNRNPK, PFN4, YWHAQ, UTP6, CCDC15, DCAF13P3, PFKFB4, CLEC4A, SMAD5-AS1, SBF2, FAM76B, LOC100379224, GFPT1, SLC19A1, LIN54, CISD1, CNTRL, NUTF2,
CTBS, SRP72, LOC100505991, ALG1, SPATA9, ENTPD3-AS1, TRIM7, MRPL44, FAM13A-AS1, SNRPD2, CYLD, LRRFIP2, HLCS, KIFAP3, RALGAPA1, WDHD1, PIERCE2, ASB3, DCUN1D4, TXNDC15, PES1, RPL13P5, ZNF432, KIF4B, C16orf46,
ADAT2, HTT, ZNF473, MIR4667, HSPD1, DIS3L2, RIPK1, ZNF45, PGBD1, PA2G4P4, DPAGT1, TSG101, LOC256880, NUP35, FDX1, MIEF1, CITED1, RBM45, ZNF584, VCP, WSB1, ING5, RIC1, ZNF484, LOC642236,
ELP5, STXBP4, PRKACB, CYP27B1, BORCS5, DUSP18, SOD1, DNAJB4, RPS19BP1, MGC16142, PPFIA3, NANP, ALOX12, KATNBL1P6, TBC1D4, UBN1, MIR4723, INPP5F, FBXO42, DLK2, FDXACB1, LRRC70, LOC728323, TAF15, PDCD2,
IPO7, AP1G1, DMAC2, NBPF8, LOC645405, DYNC1LI1, CIAPIN1, KIAA0586, ANAPC4, ZNF416, TSR1, APOLD1, TOMM5, DDX50, COG3, LOC100132352, RPL9, AP2S1, RNF38, MRPL39, ERVK3-1, ATMIN, PGM2, MPLKIP, SZRD1,
BUD13, TMEM131L, CFAP418, LOC389247, HSCB, APBB2, RGS2, DIPK1A, CREBL2, SCPEP1, AGPS, RABEP1, DHFR2, LOC440028, MAP3K4, SLC43A1, LOC642361, NCOR1, LOC283922, RPS5, AP1AR, DEDD2, PPP3CB, SPAG5, ASXL2,
TMCO1, TRIM68, JADE1, AASDHPPT, ATP11B, CROT, LOC729088
